Organism: Homo sapiens
Source: Enrichr library Enrichr Users Contributed Lists 2020
Set type: gene lists contributed by users
Resource: https://maayanlab.cloud/Enrichr

Genes (14):
- ABI1 (abl interactor 1)
- ACTN4 (actinin alpha 4)
- AKT2 (AKT serine/threonine kinase 2)
- ALDOA (aldolase, fructose-bisphosphate A)
- APP (amyloid beta precursor protein)
- B2M (beta-2-microglobulin)
- BACE2 (beta-secretase 2)
- GAPDH (glyceraldehyde-3-phosphate dehydrogenase)
- GTF2H1 (general transcription factor IIH subunit 1)
- PTEN (phosphatase and tensin homolog)
- RHEB (Ras homolog, mTORC1 binding)
- THBS1 (thrombospondin 1)
- TP53 (tumor protein p53)
- UBE2I (ubiquitin conjugating enzyme E2 I)

Gene list: Herceptin Responsive, dataset: 3zvf2
